# regulation of cholesterol biosynthetic process

Organism: Danio rerio
Source: Gene Ontology annotations
Aspect: biological process
Evidence codes: IMP mutant phenotype

Any process that modulates the frequency, rate or extent of the chemical reactions and pathways resulting in the formation of cholesterol.

Genes annotated directly (1):
- samhd1a (SAM domain and HD domain 1a): acts upstream of or within, IMP PMID:36949945

Further genes annotated to more specific terms (4):
- erlin2 (ER lipid raft associated 2)
- erlin1 (ER lipid raft associated 1)
- fgf1a (fibroblast growth factor 1a)
- scap (SREBF chaperone)

Identifier: GO:0045540
Synonyms: regulation of cholesterol anabolism; regulation of cholesterol biosynthesis; regulation of cholesterol formation; regulation of cholesterol synthesis
Parent terms: is a regulation of cholesterol metabolic process; is a regulation of sterol biosynthetic process; is a regulation of alcohol biosynthetic process
Regulates: regulates cholesterol biosynthetic process
Child terms with annotated genes: negative regulation of cholesterol biosynthetic process (2); positive regulation of cholesterol biosynthetic process (2)
